Organism: Caenorhabditis elegans
Source: TFLink, small- and large-scale evidence

Targets (201):
aat-3, agt-2, ajm-1, alg-5, anmt-2, apb-1, aqp-9, atp-1, cap-2, cbl-1, cct-8, ccz-1, cdc-48.1, ceh-2, cel-1, chst-1, clec-103, clec-115, clec-126, clec-2, clpp-1, cogc-3, col-104, col-185, col-72,
cox-5A, cox-5B, cox-6B, cutl-23, cyc-1, cyc-2.1, cyp-33D3, cyp-43A1, ddp-1, dhs-8, dld-1, dnj-19, dnj-9, drr-2, ears-2, egg-5, eif-3.C, epn-1, erh-1, erm-1, fau-1, fbxb-100, fbxb-58, fbxb-85, flp-23,
ftn-1, fust-1, fut-4, gcy-33, gcy-35, gfi-3, gmps-1, gob-1, gpap-1, gst-27, haf-3, hex-3, his-1, his-3, hmg-1.2, hrpa-1, hrpl-1, hrpr-1, hsr-9, icd-1, ifet-1, ify-1, ints-4, irld-49, irld-50,
jhdm-1, kbp-4, knl-3, kvs-3, larp-1, lev-9, lgc-11, lgc-52, lgg-1, lim-8, lin-53, lin-7, lit-1, lpd-9, mans-3, mcrs-1, mdt-19, mdt-6, metl-1, mics-1, mif-1, mig-39, mma-1, mog-4, mom-1,
mpz-3, mrck-1, mrpl-12, mrpl-23, mrps-28, nas-10, ncs-5, ncx-1, nduf-9, ndx-1, nfm-1, nhr-170, nhr-255, nhr-47, npp-14, npp-8, nra-2, ntl-11, nurf-1, oac-1, ogt-1, pafo-1, paqr-1, par-2, pars-2,
pcrg-1, pdhk-2, phm-2, pkd-2, plrg-1, pqn-71, pqn-94, pygl-1, rab-18, ran-5, reps-1, rga-2, rgs-4, rocf-1, rpb-11, rpl-15, rpl-18A, rpl-22, rpl-23A.2, rpl-3, rpl-35, rpl-39, rpl-7A, rps-12, rps-19,
rps-27A, rps-28, rps-3A, rsl-24D1, rsp-1, rsp-2, rsr-1, sec-15, sec-61.B, serp-1.1, set-16, set-21, ska-3, sms-3, snt-6, sor-3, spcs-3, spe-9, srab-12, srd-44, sre-23, srh-16, srh-233, srh-269, sri-10,
sri-5, srpa-68, stn-2, syf-2, tag-65, tasp-1, tbx-32, tomm-20, tos-1, trap-3, try-3, ttc-7, tub-2, twk-10, twk-13, twk-21, twk-36, twk-5, tyr-3, uggt-1, vab-19, vps-32.1, wip-1, wrt-3, wve-1,
ztf-7

Transcription factor: tftc-5 (General transcription factor 3C polypeptide 5)
